sodium bisulfide
Homo sapiens, Harmonizome dataset CTD Gene-Chemical Interactions

Link: http://ctdbase.org/detail.go?type=chem&acc=C025451
Set type: chemical
Association: gene-chemical associations by manual literature curation
Measurement: association by literature curation

Genes (13):
CASP12, CASP3, HSPA5, MAPK1, MAPK3, MMP2, MMP9, PARP1, ROCK1, ROCK2, SOD1, SOD2, TLR4
